# Nfkb2 (nuclear factor of kappa light polypeptide gene enhancer in B cells 2, p49/p100)

Organism: Mus musculus
Source: RegNetwork

Targets (55):
Ager, Bcl2, Bcl2l1, Bcl3, Birc2, Birc3, Birc7, Casp1, Ccl19, Ccl21a, Ccl21b, Ccl21c, Ccl21e, Ccl21f, Ccnd1, Cd5, Cd8a, Chat, Chuk, Cxcl12, Hdac1, Icam1, Ikbkb, Ikbkg, Il1b,
LOC100041504, LOC100041593, LOC100862177, Map3k14, Nanog, Nfkb1, Nfkbia, Nfkbib, Nfkbie, Nfkbiz, Nos2, Ptgs2, Rela, Relb, Sh2d3c, Sin3a, Sumo1, Ticam1, Tlr3, Tnf, Tnfsf13b, Traf1, Traf2, Traf3, Traf4,
Traf5, Traf6, Trp53, Xiap, Zbp1
